Transcription factor: CREBZF (CREB/ATF bZIP transcription factor)
Species: Homo sapiens
Database: ChEA3 tissue library, osteoblast
Content: genes co-expressed with the factor in samples of this tissue

Co-expressed genes (300):
DDX17, RBM5, PNISR, RBM33, WDR27, LTB4R2, AHSA2P, SF3B1, MAN2C1, RBM39, STAG3, CCNL2, PRPF39, FNBP4, ZNF251, PAN2, SRSF11, ZNF767P, HP1BP3, POGZ, RGL4, NKTR, ZNF276, TUBGCP6, SEC31B,
SGSM2, PCMTD2, APBB3, ARGLU1, RNPC3, TTC14, LTB4R, OGT, RSRP1, PAQR6, WASH5P, DCAF8, ACAP3, MZF1, TRIM52, SFSWAP, TTLL3, GPT, OSBPL7, ZNF224, GIGYF1, LENG8, GTF2I, CCNL1, COLQ,
NEIL1, RPL32P3, PARP6, SUGP2, INTS3, KHNYN, SRRM2, CLK2, DDX5, UVSSA, TBC1D3B, TIA1, RP11-574K11.31, STAG3L5P, SRGAP2, SLC25A27, NSUN5P1, NSD3, REV1, EZH1, CDK5RAP3, CCDC14, CCDC146, MMP25, ZNF514,
PILRB, SRSF6, FAM229A, SUPT7L, STK36, ZNF418, EP400P1, MSL1, HECTD4, ASIC3, RP4-800G7.2, TTC17, ADAMTS13, SMARCD3, RP11-949J7.8, IL18BP, CRAMP1, SUN1, ZNF655, POMT1, TBC1D3L, SRSF5, NPEPPS, RTEL1-TNFRSF6B, WDR11,
NISCH, PKD1P6, PHKA2, AP000347.2, CROCC, YJEFN3, LCAT, PAXBP1, AF011889.5, CYP2D6, BTAF1, STAG3L2, GABBR1, PHYKPL, ZNF783, STIMATE-MUSTN1, ZNF862, PKD1P1, AFG3L1P, ASB16, HSF4, WSB1, VAMP1, C20orf204, CSAD,
CCDC78, NBEAL2, RP11-5A19.5, ZKSCAN8, MYSM1, AGO4, NRBP2, TMEM80, NBPF15, MAPK8IP3, SPPL2B, NPIPB4, RP11-384K6.6, DNAH1, RP5-966M1.6, FHIP1B, ZNF248, AGER, POLG2, LUC7L, HERC2P9, ACAD11, FAM156A, TP53BP1, MSANTD2,
STX16, ABI2, IFT80, GBA2, SP1, PLXNB2, FAM193B, CIRBP, RABL2A, CLK4, MST1, MRPS31P5, ABCC5, NBPF11, BAZ2A, HPS4, DMTF1, ERMARD, AGAP4, CICP14, TEN1-CDK3, MIDEAS, ADAM17, EME2, NHLRC3,
UBR4, RP11-793H13.10, RHBDL1, GOLGA8B, MTMR11, AP1G2, MASP2, RP11-419C5.2, NXF1, RBL2, ZNF337, SPG7, PLIN4, GON4L, BDH2, ZNF84, HDAC6, ZNF182, LHX4, CCDC57, RP11-295P9.13, L3MBTL1, PEX1, RNF224, D2HGDH,
RBM6, ABCD4, DMWD, DUSP8P5, HERC2P2, ZNF692, THOC2, TTBK2, PPIEL, RRN3P1, GNB3, GLI4, JMJD7-PLA2G4B, UBN2, RCOR3, TARBP1, ZFC3H1, VDAC1P8, TAF1C, DIP2A, STAG3L3, ZNF302, AC234582.1, NBPF8, DMPK,
ANKZF1, KHDC4, ZNF577, MICALL2, LY6G5B, MC1R, NBPF12, TNRC6A, RP11-411B6.6, PKD1, TSSK4, SLC34A3, CATSPERH, N4BP2L2, SPTAN1, STX16-NPEPL1, TMEM198B, BMS1P4, GTF2IP1, TNS2, SPIN3, CHD2, GTF2IP12, RP13-104F24.1, C2CD5,
CATSPERE, EDA2R, CD27, RP4-583P15.15, RP11-632K20.7, C15orf62, TUT4, ZBTB40, BTBD19, TMEM63A, SON, MARCHF6, MROH6, UBE2G2, TAFAZZIN, SLC23A3, ARPC4-TTLL3, INPP5E, NAA16, AGAP5, HDAC10, ADAMTS10, TBC1D10C, IDUA, LDLRAD2,
NR2C1, PJVK, RUFY3, MTERF2, HCN3, ADCY6, ZBTB48, KIFC2, HNRNPH1, RP11-958N24.1, ARMH1, SAV1, NPHP3, IFT140, TBC1D29P, TACC1, SS18, ANKRD16, INHA, FYRD1, CLCN6, CLDN15, KMT2B, DGKD, IFFO1
